Organism: Homo sapiens
Source: ChEA3 tissue library, adipose
Content: genes co-expressed with the factor in samples of this tissue

Co-expressed genes (300):
SCAI, TYW5, ZNF708, MPHOSPH9, DZIP3, TOGARAM1, MTPAP, ZNF542P, ZNF737, ZNF776, TMEM106B, USF3, ZNF626, POLK, ZNF606, TMED8, UBR3, BDP1, PPIP5K2, PIK3C2A, ZNF555, MAP3K13, MIA3, APPBP2, CLCC1,
ZNF780B, PCBD2, GTPBP10, ZNF714, LYRM7, ZNF292, TTC21B, ZNF225, AVL9, PUS10, SPEF2, PHF3, KANSL1L, USP45, AK9, TRAF6, CCSER2, SLC60A2, USP33, NPAT, ZNF587, CLASP2, FRS2, REST, ZNF431,
MLH3, DMXL1, SPG11, KIAA0586, CDC73, TCEANC2, EYS, DIS3, SCRN3, ZNF623, XRN1, DICER1, ZNF440, CPLANE1, SEC24B, ZNF81, ZNF136, TRIP11, DNAJC24, UBXN2A, ZNF347, UBE4A, CEP350, DENND2C, ZNF660,
ZMYM5, ZNF451, HELZ, ZNF667, CCNT1, ZNF549, ZNF585B, MTAP, ZNF486, BTBD7, GOLGA4, SCAF11, YIPF6, ZNF106, ZNF677, SRFBP1, LIN54, USP25, PCM1, TTC3, SMAD2, ZNF644, SHPRH, STK3, SLC30A4,
INTS2, PTCD2, AKAP11, QTRT2, ZNF616, SECISBP2L, KRABD2, ZBTB24, DBT, TSEN2, ZNF264, ELK4, CTD-2245F17.3, ALG11, ZNF91, CLOCK, BRWD1, PRDM5, ERCC6L2, ZC3H14, ZNF639, DDHD1, ZDBF2, VEZT, NRDE2,
FAM117B, PTAR1, GOLGB1, MCPH1, RB1CC1, GIGYF2, ZNF134, ZNF280D, ZNF470, BRAF, TUT4, GCFC2, VIRMA, APLF, PHACTR2, MCM9, DNAJC16, TRPM7, KDM5A, CNOT4, PHF20L1, XPO4, ZNF41, QSER1, SYNRG,
TUBGCP5, XPNPEP3, KIDINS220, PDE12, ARSG, ZFP14, ALMS1, SAMD8, FBXL20, ZNF235, ZNF595, UBXN2B, INIP, PIKFYVE, LRRC57, DTWD2, ZNF195, ZNF587B, CYP2R1, ZBTB37, STAM2, ZNF141, SPAST, SAR1B, ZNF197,
ARHGEF9, ZNF605, FAM217B, RIMOC1, MIB1, MED13, HCFC2, VPS13A, ICE1, HOOK3, GUF1, ZRANB3, CHD9, SRD5A1, CAPS2, ZNF782, MKLN1, ACAP2, CCDC90B, ZNF674, SYDE2, MSH3, ANKRD26, PLEKHA5, CYP20A1,
FANCM, N4BP2, SLK, PUS7L, ZNF713, SLC16A7, MBD5, DENND4C, PHC3, LATS1, EXOC8, ZSCAN25, SPICE1, AGO3, CEP76, NAA25, SETX, ZNF429, ATAD2B, ZZZ3, ZNF621, RIF1, ITCH, SPATA7, SENP6,
TAF2, DIP2B, TRMT10B, WASHC4, AKAP10, ZNF283, INVS, BMPR1A, GPR155, FBXL2, AKAP9, ANKIB1, ZNF791, ZNF493, SLC25A53, ICE2, VPS13B, KLHL24, ATF7IP, NSD3, ZKSCAN5, TOR1AIP2, LRIG2, SBNO1, TRDMT1,
ZSCAN30, ACSM2B, ZNF507, ASH1L, RAB3GAP2, TRIP12, POFUT3, KRIT1, CACUL1, ZNF233, UTP14C, TPR, ZNF280C, CLPX, PIBF1, THUMPD1, PKN2, PIK3CA, CCDC30, PTPN4, TTC17, ZNF675, ATG2B, ZFYVE16, ZNF790,
JMY, TBL1XR1, DOCK7, YAF2, BRWD3, RFC1, MAP3K2, ZNF772, USP47, OTULIN, PLEKHM3, ZNF665, ANKRD36B, TRMT5, ZNF148, TRIM23, ZNF780A, ZNF260, C9orf85, FMO5, ROBO1, MPV17L, HECTD1, NF1, KIAA0825

Transcription factor: THAP6 (THAP domain containing 6)
